Organism: Caenorhabditis elegans
Source: WormEnrichr library Coexpression Predicted GO Molecular Function 2018
Set type: genes predicted for the term from their co-expression with genes already linked to it

Genes (78):
act-2 air-1 aos-1 ari-1.4 bath-41 bath-42 bub-3 C01G5.5 C08B6.8 C27F2.10 ccnk-1 cdc-25.1 cdc-7 cdk-1 cdl-1 chk-1 cpna-3 crn-1 cyb-1 cyb-2.1 cyb-2.2 cyn-10 cyy-1 dscc-1 dut-1
dvc-1 F40F8.11 F52B5.2 F56F11.4 fsn-1 gld-3 gtf-2H3 ify-1 inx-22 let-49 lin-53 lin-54 mcm-10 mdt-8 mei-1 mex-6 mig-5 npp-19 orc-5 pbs-7 pcn-1 pig-1 pigv-1 plk-1 pmlr-1
pold-2 pos-1 pri-1 psf-1 rad-51 rae-1 ran-1 rfc-3 rpa-2 rpb-3 rpt-2 ska-1 spn-4 ssup-72 sut-6 swsn-2.2 tba-1 tbg-1 tbp-1 tdpt-1 tsp-12 ubc-9 unc-59 usp-46 wdr-4
wdr-5.1 zen-4 zipt-2.4

Gene list: DNA clamp loader activity (GO:0003689)
